# PEX13

Organism: Saccharomyces cerevisiae
Source: YeastEnrichr library PPI Hubs BioGRID 2018
Set type: interaction partners of the named gene

Genes (70):
ACB1, ACC1, AMD1, APP1, ATG18, ATG20, BBC1, BCH2, BNR1, BRO1, CCR4, CDC55, DHH1, DIG1, DIG2, DYN2, ERG6, GDS1, HAP2, ILV1, INN1, KIN2, LAS17, MDS3, MTH1,
NDC80, PEX1, PEX10, PEX11, PEX12, PEX13, PEX14, PEX15, PEX17, PEX18, PEX19, PEX2, PEX21, PEX3, PEX35, PEX5, PEX6, PEX7, PEX8, PLN1, PRK1, PUF3, RRP7, RTT106, SAP1,
SAP155, SCW4, SEC3, SGT1, SLD2, SNF1, SNF7, SOV1, SRV2, SSA1, SSB1, SSN8, STP22, SUR7, SWH1, TOM22, TPD3, UBP7, YBP2, YLL032C
